# Lymph Node-mature Conventional Dendritic Cell

Organism: Homo sapiens
Source: Enrichr library Tabula Sapiens
Set type: marker genes of a cell type
Resource: https://tabula-sapiens-portal.ds.czbiohub.org/

Genes (100):
GPX4, RPL37, RPLP0, RPL6, MT-ND3, RPS4X, RPLP1, RPS13, GPR183, MT-ATP6, ID2, CD83, AREG, FTL, RPS27A, RPS28, HLA-DRB1, RPL7A, BIRC3, FSCN1, RPL9, TMSB4X, PFN1, RPS19, NFKBIA,
RPL8, RPL35A, MT-ND4, RPL32, ZFP36, RPS5, MT-ND2, RPL5, MT-CO3, RPL36, EIF1, RPL15, RPL34, FAU, RPL39, ATP5F1E, VIM, UBA52, PNRC1, RPS25, RPS15, RACK1, MT-CO2, RPL12, RPS6,
RPS23, RPL28, HLA-B, RPS15A, RPL14, RPL19, RPL41, RPS7, TOP2A, B2M, TPT1, KLF6, HLA-DRA, RPL18A, RPS8, CENPF, RPS9, RPL29, MARCKS, LGALS1, RPS3A, GADD45A, CD74, ACTG1, FTH1,
RGS1, GSTP1, RPS14, EEF1A1, PTMA, FOS, RPS3, BTG1, RPS18, RPS21, RPL3, RPL30, RPL18, RPS27, RPS2, CCL17, MT-CYB, TMSB10, RPLP2, RPS11, RPL11, RPS24, MT-CO1, MT-ND1, COTL1
